PMC6991993-pone.0228565.s001.xlsx-Sheet1-DDR2 DDR2
Homo sapiens, Enrichr library Rummagene kinases

Study: PMC6991993
Set type: gene sets mined from supplementary tables of open-access papers
Resource: https://rummagene.com/

Genes (49):
ERCC3 DNMT3A EPHB1 PRKAR1A EP400 EML4 ERBB3 RAF1 EPHB4 PKHD1 ERBB2 ERCC1 ERCC5 RET ERCC2 PTCH1 EPHA7 POU5F1 EGFR EPHA3 PMS1 PML PTEN PTPRT PSIP1
PTPN11 ERCC4 RHOH PLCG1 DST PMS2 DICER1 RECQL4 REL PRDM1 DPYD DEK POU5F1B PTGS2 PTPRD PLEKHG5 EP300 RALGDS RAD50 EPHB6 PLAG1 RARA ERBB4 RB1
